# cell cycle progression in M phase: increased rate

Organism: Saccharomyces cerevisiae S288C
Source: Saccharomyces Genome Database phenotype annotations

Progression of cells through the M phase of the mitotic cell cycle, the phase in which mitosis occurs.

Genes whose perturbation gives this phenotype (1):
- SNF1 (AMP-activated serine/threonine-protein kinase catalytic subunit SNF1): activation, classical genetics, synchronized, slightly faster mitotic progression and spindle re-orientation kinetics PMID:29643469
